# Usher Syndrome

Organism: Homo sapiens
Source: PanelApp Australia gene panels (green: diagnostic grade; amber: borderline; red: low evidence)

This panel was developed by RMH, and is a consensus panel used by VCGS. Consider using the broader Deafness_IsolatedAndComplex and Retinal Disorders panels if findings are not specific, and a wider differential is considered, including the possibility of dual diagnosis.

Genes on the panel (20):
- USH2A (usherin): green, (biallelic; Usher syndrome, type 2A, 276901; Retinitis pigmentosa 39, 613809) PMID:26927203 PMID:22135276
- PCDH15 (protocadherin related 15): green, (biallelic; Usher syndrome Type 1F; Usher syndrome, type 1D/F digenic) PMID:11398101 PMID:11487575
- CIB2 (calcium and integrin binding family member 2): red, (biallelic; Usher syndrome, type IJ, 614869) PMID:23023331 PMID:23023331
- CEP250 (centrosomal protein 250): green, (biallelic; Usher-like disease; Cone-rod dystrophy and hearing loss 2, 618358) PMID:24780881 PMID:29718797
- PEX6 (peroxisomal biogenesis factor 6): green, (biallelic; Heimler syndrome 2, 616617) PMID:27302843 PMID:32866347
- CDH23 (cadherin related 23): green, (biallelic; Usher syndrome, type 1D 601067; Usher syndrome, type 1D/F digenic 601067) PMID:11138009 PMID:25468891
- ADGRV1 (adhesion G protein-coupled receptor V1): green, (biallelic; Usher syndrome,  type 2C, MIM# 605472) PMID:22147658 PMID:25572244
- ARSG (arylsulfatase G): green, (biallelic; Usher syndrome, type IV, 618144) PMID:29300381 PMID:20679209
- HARS1 (histidyl-tRNA synthetase 1): red, (biallelic; Usher syndrome type 3B)
- PDZD7 (PDZ domain containing 7): amber, (biallelic; Usher syndrome, type IIC, GPR98/PDZD7 digenic, 605472) PMID:20440071 PMID:19028668
- MYO7A (myosin VIIA): green, (biallelic; Usher syndrome, type 1B, 276900) PMID:23559863 PMID:18181211
- CLRN1 (clarin 1): green, (biallelic; Usher syndrome, type 3A, 276902; Retinitis pigmentosa 61, 614180) PMID:11524702 PMID:24596593
- ABHD12 (abhydrolase domain containing 12, lysophospholipase): green, (biallelic; Polyneuropathy, hearing loss, ataxia, retinitis pigmentosa, and cataract, 614857; Usher syndrome type 3) PMID:20797687 PMID:24697911
- PEX26 (peroxisomal biogenesis factor 26): green, (biallelic; Heimler syndrome) PMID:28944237 PMID:33926089
- USH1G (USH1 protein network component sans): green, (biallelic; Usher syndrome, type 1G, 606943)
- PEX1 (peroxisomal biogenesis factor 1): green, (biallelic; Heimler syndrome 1, 234580) PMID:32596134 PMID:31831025
- ESPN (espin): red, (biallelic; Usher syndrome, type 1M, MIM#618632) PMID:29572253
- CEP78 (centrosomal protein 78): green, (biallelic; Cone-Rod Dystrophy and Hearing Loss, 617236) PMID:28005958 PMID:27588451
- USH1C (USH1 protein network component harmonin): green, (biallelic; Usher syndrome, type 1C, 276904) PMID:10973247 PMID:10973248
- WHRN (whirlin): green, (biallelic; Usher syndrome, type 2D, 611383) PMID:17171570 PMID:21738389

Parent terms: is a Ophthalmological disorders
